# abnormal stomach position or orientation

Organism: Mus musculus
Source: Mouse Genome Informatics, Mammalian Phenotype annotations of single-gene genotypes

the stomach is displaced from the normal left-sided position and/or orientation

Genes whose perturbation gives this phenotype (14):
- Cited2 (Cbp/p300-interacting transactivator, with Glu/Asp-rich carboxy-terminal domain, 2): Cited2<tm1Jpmb>/Cited2<tm1Jpmb> PMID:15750185
- Dnah11 (dynein, axonemal, heavy chain 11): Dnah11<lrm3>/Dnah11<lrm3> PMID:19235720
- Foxj1 (forkhead box J1): Foxj1<tm1Bph>/Foxj1<tm1Bph> PMID:16325766
- gpg2: gpg2/gpg2 PMID:19235720
- gpg3: gpg3/gpg3 PMID:19235720
- gpg5: gpg5/gpg5 PMID:19235720
- lrm2: lrm2/lrm2 PMID:19235720
- Megf8 (multiple EGF-like-domains 8): Megf8<hlb611>/Megf8<hlb611> PMID:18043505
- Mks1 (MKS transition zone complex subunit 1): Mks1<hlb614>/Mks1<hlb614> PMID:21045211
- Nodal (nodal growth differentiation factor): Nodal<tm1Mku>/Nodal<tm1.1Mku> PMID:11311163; Nodal<tm1Hmd>/Nodal<tm1Hmd> PMID:12654299
- Pbx1 (pre B cell leukemia homeobox 1): Pbx1<em1Dunw>/Pbx1<em1Dunw> PMID:31625560
- Pitx2 (paired-like homeodomain transcription factor 2): Pitx2<tm1Rsd>/Pitx2<tm1Rsd> PMID:10499586
- Pkd2 (polycystin 2, transient receptor potential cation channel): Pkd2<lrm4>/Pkd2<lrm4> PMID:19235720
- Zic3 (zinc finger protein of the cerebellum 3): Zic3<tm1Bca>/Y PMID:23184148; Zic3<tm1Bca>/Zic3<tm1Bca> PMID:23184148

Further genes annotated to more specific terms (34):
b2b1291Clo, b2b2025Clo, b2b2059Clo, b2b227Clo, b2b2736Clo, b2b2821Clo, Ccdc39, Cfap45, Cfc1, Daw1, Dema1, Dnaaf11, Dnaaf2, Dnaaf4, Dnah5, Drc4, Dynll1, Enkur, Foxh1, gpg1, gpg4, Ift122, Invs, lrm1, Mbd4,
Mmp21, Nat8f5, Odad2, Pierce1, Pkd1l1, Tbc1d32, Tctn2, Tmem67, Zic2

Identifier: MP:0010807
Parent terms: is a abnormal stomach morphology; is a abnormal digestive organ placement
Child terms with annotated genes: right-sided stomach (39)
